Organism: Homo sapiens
Source: Harmonizome dataset DISEASES Text-mining Gene-Disease Association Evidence Scores
Set type: disease
Association: gene-disease associations from automated text-mining of biomedical literature
Measurement: association by text-mining

Genes (10):
- COL2A1 (collagen type II alpha 1 chain)
- GALNS (galactosamine (N-acetyl)-6-sulfatase)
- FMOD (fibromodulin)
- ASPN (asporin)
- NDP (norrin cystine knot growth factor NDP)
- SEMA3A (semaphorin 3A)
- CKM (creatine kinase, M-type)
- HSPG2 (heparan sulfate proteoglycan 2)
- IKBKG (inhibitor of nuclear factor kappa B kinase regulatory subunit gamma)
- COMP (cartilage oligomeric matrix protein)

Set: kniest dysplasia
An osteochondrodysplasia that has_material_basis_in a mutation in the COL2A1 gene which results_in dwarfism with a short trunk and limbs as well as vision and hearing problems. The disease has_symptom large joints, has_symptom wide set eyes, has_symptom round flat face. (Human Disease Ontology, DOID_0080045)
